Disease: ovarian dysgenesis 8
Species: Rattus norvegicus
Database: Alliance of Genome Resources disease annotations
Description: A 46 XX gonadal dysgenesis that has material basis in heterozygous mutation in the ESR2 gene on chromosome 14q23.
Identifier: DOID:0080500
Synonyms: ESR2-RELATED CONDITION; ODG8
Parent terms: is a autosomal dominant disease; is a 46 XX gonadal dysgenesis
Evidence codes: IEA electronic annotation

Associated genes (1):
- Esr2 (estrogen receptor 2): implicated via orthology, IEA based on ESR2 (Hsa)
